# AGAP3

Organism: Homo sapiens
Source: miEAA, NPInter mature

microRNAs (11):
- hsa-miR-124-3p
- hsa-miR-138-2-3p
- hsa-miR-149-3p
- hsa-miR-198
- hsa-miR-4257
- hsa-miR-520a-3p
- hsa-miR-525-3p
- hsa-miR-582-3p
- hsa-miR-592
- hsa-miR-597-5p
- hsa-miR-652-3p
